Organism: Homo sapiens
Source: Rat Genome Database disease ontology annotations
Evidence codes: IAGP association of genotype and phenotype; ISS sequence or structural similarity

Genes annotated directly (2):
- ZDHHC9 (zDHHC palmitoyltransferase 9): IAGP from ClinVar; IAGP from OMIM; IAGP from ClinVar PMID:16199547; 8 more
- SPTAN1 (spectrin alpha, non-erythrocytic 1): IAGP from ClinVar PMID:25741868

Disease: syndromic X-linked intellectual disability Raymond type
A syndromic X-linked intellectual disability characterized by intellectual disability and marfanoid habitus that has material basis in mutation in the ZDHHC9 gene on chromosome Xq26.1.
Identifier: DOID:0060824
Synonyms: MRXSR; syndromic X-linked mental retardation, Raymond type; syndromic X-linked mental retardation, Zdhhc9-related; X-linked syndromic intellectual developmental disorder Raymond type
Parent terms: is a syndromic X-linked intellectual disability
